Gene list: limb morphogenesis
Species: Homo sapiens
Database: Harmonizome dataset GO Biological Process Annotations 2015
Description: The process in which the anatomical structures of a limb are generated and organized. A limb is a paired appendage of a tetrapod used for locomotion or grasping. (Gene Ontology, GO_0035108)
Link: http://amigo.geneontology.org/amigo/term/GO:0035108
Set type: biological process

Genes (104):
- ACD (ACD shelterin complex subunit and telomerase recruitment factor)
- AFF3 (ALF transcription elongation factor 3)
- ALDH1A2 (aldehyde dehydrogenase 1 family member A2)
- ALX1 (ALX homeobox 1)
- ALX3 (ALX homeobox 3)
- ALX4 (ALX homeobox 4)
- ASPH (aspartate beta-hydroxylase)
- BAK1 (BCL2 antagonist/killer 1)
- BMP4 (bone morphogenetic protein 4)
- BMP7 (bone morphogenetic protein 7)
- BMPR1A (bone morphogenetic protein receptor type 1A)
- BMPR1B (bone morphogenetic protein receptor type 1B)
- CHD7 (chromodomain helicase DNA binding protein 7)
- CRABP2 (cellular retinoic acid binding protein 2)
- CTNNB1 (catenin beta 1)
- CYP26B1 (cytochrome P450 family 26 subfamily B member 1)
- DICER1 (dicer 1, ribonuclease III)
- DKK1 (dickkopf Wnt signaling pathway inhibitor 1)
- DLX5 (distal-less homeobox 5)
- DLX6 (distal-less homeobox 6)
- DYNC2H1 (dynein cytoplasmic 2 heavy chain 1)
- EN1 (engrailed homeobox 1)
- EVX2 (even-skipped homeobox 2)
- FBN2 (fibrillin 2)
- FBXW4 (F-box and WD repeat domain containing 4)
- FGF4 (fibroblast growth factor 4)
- FGF8 (fibroblast growth factor 8)
- FGF9 (fibroblast growth factor 9)
- FGFR1 (fibroblast growth factor receptor 1)
- FRAS1 (Fraser extracellular matrix complex subunit 1)
- GDF5 (growth differentiation factor 5)
- GJA5 (gap junction protein alpha 5)
- GLI3 (GLI family zinc finger 3)
- GNAS (GNAS complex locus)
- GPC3 (glypican 3)
- GREM1 (gremlin 1, DAN family BMP antagonist)
- HOXA10 (homeobox A10)
- HOXA11 (homeobox A11)
- HOXA13 (homeobox A13)
- HOXA9 (homeobox A9)
- HOXC10 (homeobox C10)
- HOXD10 (homeobox D10)
- HOXD11 (homeobox D11)
- HOXD9 (homeobox D9)
- IDUA (alpha-L-iduronidase)
- IFT122 (intraflagellar transport 122)
- LEF1 (lymphoid enhancer binding factor 1)
- LMX1B (LIM homeobox transcription factor 1 beta)
- LNPK (lunapark, ER junction formation factor)
- LRP5 (LDL receptor related protein 5)
- LRP6 (LDL receptor related protein 6)
- MBNL1 (muscleblind like splicing regulator 1)
- MECOM (MDS1 and EVI1 complex locus)
- MED1 (mediator complex subunit 1)
- MEGF8 (multiple EGF like domains 8)
- MSX1 (msh homeobox 1)
- MSX2 (msh homeobox 2)
- MYH3 (myosin heavy chain 3)
- NIPBL (NIPBL cohesin loading factor)
- NOTCH1 (notch receptor 1)
- NOTCH2 (notch receptor 2)
- OSR1 (odd-skipped related transcription factor 1)
- OSR2 (odd-skipped related transciption factor 2)
- PBX1 (PBX homeobox 1)
- PBX2 (PBX homeobox 2)
- PCNT (pericentrin)
- PCSK5 (proprotein convertase subtilisin/kexin type 5)
- PITX1 (paired like homeodomain 1)
- PITX2 (paired like homeodomain 2)
- PRRX1 (paired related homeobox 1)
- PRRX2 (paired related homeobox 2)
- PSEN1 (presenilin 1)
- PSEN2 (presenilin 2)
- PTCH1 (patched 1)
- RARB (retinoic acid receptor beta)
- RARG (retinoic acid receptor gamma)
- RDH10 (retinol dehydrogenase 10)
- RPGRIP1L (RPGRIP1 like)
- RSPO2 (R-spondin 2)
- RUNX2 (RUNX family transcription factor 2)
- SALL1 (spalt like transcription factor 1)
- SALL3 (spalt like transcription factor 3)
- SALL4 (spalt like transcription factor 4)
- SHH (sonic hedgehog signaling molecule)
- SHOX2 (SHOX homeobox 2)
- SIK3 (SIK family kinase 3)
- SKI (SKI proto-oncogene)
- SMARCA4 (SWI/SNF related BAF chromatin remodeling complex subunit ATPase 4)
- SP8 (Sp8 transcription factor)
- SP9 (Sp9 transcription factor)
- TBX3 (T-box transcription factor 3)
- TBX4 (T-box transcription factor 4)
- TBX5 (T-box transcription factor 5)
- TFAP2A (transcription factor AP-2 alpha)
- TFAP2B (transcription factor AP-2 beta)
- TP63 (tumor protein p63)
- TWIST1 (twist family bHLH transcription factor 1)
- WDR19 (WD repeat domain 19)
- WNT3 (Wnt family member 3)
- WNT7A (Wnt family member 7A)
- WNT9A (Wnt family member 9A)
- ZBTB16 (zinc finger and BTB domain containing 16)
- ZNF141 (zinc finger protein 141)
- ZNF358 (zinc finger protein 358)
